Organism: Homo sapiens
Source: Harmonizome dataset GO Cellular Component Annotations 2025
Set type: cellular component
Association: gene-cellular component associations from curated gene annotations
Measurement: association by literature curation

Genes (12):
TRAPPC1, TRAPPC11, TRAPPC12, TRAPPC13, TRAPPC2, TRAPPC2L, TRAPPC3, TRAPPC4, TRAPPC5, TRAPPC6A, TRAPPC8, ZNF547

Gene set: TRAPPIII protein complex
A complex that functions in anterograde transport at the Golgi and also regulates autophagy. In yeast it includes at least the following subunits: Bet3 (as homodimer), Bet5, Trs20, Trs23, Trs31, Trs33, Trs85. TRAPPIII may include further, as yet undescribed, proteins. (Gene Ontology, GO_1990072)
Link: http://amigo.geneontology.org/amigo/term/GO:1990072
